Set: Cercopithecine betaherpesvirus 5 deoxyribonuclease (gene: UL98)
Species: Homo sapiens
Database: Enrichr library Virus-Host PPI P-HIPSTer 2020
Set type: human proteins that interact, or are predicted to interact, with a virus or viral protein
Resource: http://phipster.org/

Genes (10):
- ATM (ATM serine/threonine kinase)
- GRB2 (growth factor receptor bound protein 2)
- SFN (stratifin)
- STAT3 (signal transducer and activator of transcription 3)
- YWHAB (tyrosine 3-monooxygenase/tryptophan 5-monooxygenase activation protein beta)
- YWHAE (tyrosine 3-monooxygenase/tryptophan 5-monooxygenase activation protein epsilon)
- YWHAG (tyrosine 3-monooxygenase/tryptophan 5-monooxygenase activation protein gamma)
- YWHAH (tyrosine 3-monooxygenase/tryptophan 5-monooxygenase activation protein eta)
- YWHAQ (tyrosine 3-monooxygenase/tryptophan 5-monooxygenase activation protein theta)
- YWHAZ (tyrosine 3-monooxygenase/tryptophan 5-monooxygenase activation protein zeta)
